# Mononuclear Cytotrophoblast cell - Placenta

Organism: Homo sapiens
Source: Enrichr library HuBMAP ASCTplusB augmented 2022
Set type: marker genes of a cell type
Resource: https://hubmapconsortium.github.io/ccf-asct-reporter/

Genes (103):
- GDPD3 (glycerophosphodiester phosphodiesterase domain containing 3)
- H2BC21 (H2B clustered histone 21)
- CASTOR1 (cytosolic arginine sensor for mTORC1 subunit 1)
- SLC5A6 (solute carrier family 5 member 6)
- RAPGEF1 (Rap guanine nucleotide exchange factor 1)
- ZBTB7B (zinc finger and BTB domain containing 7B)
- CHPF (chondroitin polymerizing factor)
- MMP15 (matrix metallopeptidase 15)
- SMPDL3A (sphingomyelin phosphodiesterase acid like 3A)
- SLC29A3 (solute carrier family 29 member 3)
- FURIN (furin, paired basic amino acid cleaving enzyme)
- CREB3L2 (cAMP responsive element binding protein 3 like 2)
- SOX13 (SRY-box transcription factor 13)
- PLEKHF1 (pleckstrin homology and FYVE domain containing 1)
- FOLR1 (folate receptor alpha)
- NEURL1 (neuralized E3 ubiquitin protein ligase 1)
- LRRC32 (leucine rich repeat containing 32)
- HDAC5 (histone deacetylase 5)
- ADIRF (adipogenesis regulatory factor)
- UNC13D (unc-13 homolog D)
- IRF6 (interferon regulatory factor 6)
- AMOT (angiomotin)
- SIN3B (SIN3 transcription regulator family member B)
- CILK1 (ciliogenesis associated kinase 1)
- JCAD (junctional cadherin 5 associated)
- CRYBG2 (crystallin beta-gamma domain containing 2)
- ITPKC (inositol-trisphosphate 3-kinase C)
- TBC1D10A (TBC1 domain family member 10A)
- LGR4 (leucine rich repeat containing G protein-coupled receptor 4)
- GDF15 (growth differentiation factor 15)
- CLDN4 (claudin 4)
- PRKCZ (protein kinase C zeta)
- HSPB8 (heat shock protein family B (small) member 8)
- SERINC2 (serine incorporator 2)
- ABTB2 (ankyrin repeat and BTB domain containing 2)
- PDZD2 (PDZ domain containing 2)
- KRT8 (keratin 8)
- EFNB1 (ephrin B1)
- AMOTL1 (angiomotin like 1)
- ELMO3 (engulfment and cell motility 3)
- JUP (junction plakoglobin)
- EFHD1 (EF-hand domain family member D1)
- TMEM184B (transmembrane protein 184B)
- CRIM1 (cysteine rich transmembrane BMP regulator 1)
- SPINT1 (serine peptidase inhibitor, Kunitz type 1)
- SH3BGRL2 (SH3 domain binding glutamate rich protein like 2)
- PIK3C2B (phosphatidylinositol-4-phosphate 3-kinase catalytic subunit type 2 beta)
- ATP10D (ATPase phospholipid transporting 10D (putative))
- PKP3 (plakophilin 3)
- PRSS8 (serine protease 8)
- STARD10 (StAR related lipid transfer domain containing 10)
- HTATIP2 (HIV-1 Tat interactive protein 2)
- GPX3 (glutathione peroxidase 3)
- AP1M2 (adaptor related protein complex 1 subunit mu 2)
- HID1 (HID1 domain containing)
- YPEL3 (yippee like 3)
- ADAMTSL4 (ADAMTS like 4)
- CEBPA (CCAAT enhancer binding protein alpha)
- NIBAN2 (niban apoptosis regulator 2)
- TDRP (testis development related protein)
- LYPD3 (LY6/PLAUR domain containing 3)
- RASL11B (RAS like family 11 member B)
- IGSF3 (immunoglobulin superfamily member 3)
- PTPN21 (protein tyrosine phosphatase non-receptor type 21)
- GRB7 (growth factor receptor bound protein 7)
- GRAMD2A (GRAM domain containing 2A)
- KRT7 (keratin 7)
- PLEKHG6 (pleckstrin homology and RhoGEF domain containing G6)
- USP43 (ubiquitin specific peptidase 43)
- SLC9A1 (solute carrier family 9 member A1)
- GRAMD2B (GRAM domain containing 2B)
- SIDT2 (SID1 transmembrane family member 2)
- MROH1 (maestro heat like repeat family member 1)
- ST3GAL4 (ST3 beta-galactoside alpha-2,3-sialyltransferase 4)
- EFNA1 (ephrin A1)
- TP63 (tumor protein p63)
- BCAR3 (BCAR3 adaptor protein, NSP family member)
- PHETA2 (PH domain containing endocytic trafficking adaptor 2)
- STK40 (serine/threonine kinase 40)
- ARHGEF5 (Rho guanine nucleotide exchange factor 5)
- TFCP2L1 (transcription factor CP2 like 1)
- FOXO4 (forkhead box O4)
- MYO5B (myosin VB)
- EGFR (epidermal growth factor receptor)
- TINAGL1 (tubulointerstitial nephritis antigen like 1)
- ARHGEF16 (Rho guanine nucleotide exchange factor 16)
- STS (steroid sulfatase)
- ULK1 (unc-51 like autophagy activating kinase 1)
- DUSP5 (dual specificity phosphatase 5)
- SLC7A2 (solute carrier family 7 member 2)
- ARID3B (AT-rich interaction domain 3B)
- PLXNB1 (plexin B1)
- SEMA7A (semaphorin 7A (JohnMiltonHagen blood group))
- EPAS1 (endothelial PAS domain protein 1)
- PPARD (peroxisome proliferator activated receptor delta)
- DNAJC6 (DnaJ heat shock protein family (Hsp40) member C6)
- GAA (alpha glucosidase)
- ITGB4 (integrin subunit beta 4)
- SHANK2 (SH3 and multiple ankyrin repeat domains 2)
- RASA1 (RAS p21 protein activator 1)
- PWWP2B (PWWP domain containing 2B)
- SLC44A2 (solute carrier family 44 member 2 (CTL2 blood group))
- FBLN1 (fibulin 1)
